Gene list: Genu recurvatum
Species: Homo sapiens
Database: Enrichr library DisGeNET
Set type: genes associated with a disease
Resource: https://www.disgenet.org

Genes (16):
- COL5A1 (collagen type V alpha 1 chain)
- COL1A1 (collagen type I alpha 1 chain)
- SKI (SKI proto-oncogene)
- NRAS (NRAS proto-oncogene, GTPase)
- COL1A2 (collagen type I alpha 2 chain)
- XYLT1 (xylosyltransferase 1)
- SH3PXD2B (SH3 and PX domains 2B)
- CTDP1 (CTD phosphatase 1)
- KRAS (KRas proto-oncogene, GTPase)
- CANT1 (calcium activated nucleotidase 1)
- COL5A2 (collagen type V alpha 2 chain)
- CDT1 (chromatin licensing and DNA replication factor 1)
- FBN1 (fibrillin 1)
- PTEN (phosphatase and tensin homolog)
- COMP (cartilage oligomeric matrix protein)
- HRAS (HRas proto-oncogene, GTPase)
